actin filament debranching activity
Candidozyma auris, Gene Ontology annotations

Binding to an actin filament and promoting the dissociation of an actin filament branch.

Identifier: GO:0140775
Synonyms: actin debranching activity
Parent terms: is a protein-containing complex destabilizing activity
Aspect: molecular function
Evidence codes: IEA electronic annotation

Genes annotated directly (1):
- B9J08_001311: enables, IEA
